Set: right middle cerebral artery
Species: Homo sapiens
Database: Harmonizome dataset TISSUES Text-mining Tissue Protein Expression Evidence Scores
Description: The left and right middle cerebral arteries rise from trifurcations of the internal carotid arteries and thus are connected to the anterior cerebral arteries and the posterior communicating arteries, which connect to the posterior cerebral arteries. (BRENDA Tissue and Enzyme Source Ontology, BTO_0005208)
Set type: tissue
Association: protein-tissue associations from automated text-mining of biomedical literature
Measurement: association by text-mining

Genes (78):
- FTCD (formimidoyltransferase cyclodeaminase)
- PLAT (plasminogen activator, tissue type)
- POLE3 (DNA polymerase epsilon 3, accessory subunit)
- GDNF (glial cell derived neurotrophic factor)
- BDNF (brain derived neurotrophic factor)
- RBFOX3 (RNA binding fox-1 homolog 3)
- MANF (mesencephalic astrocyte derived neurotrophic factor)
- BMP7 (bone morphogenetic protein 7)
- PTH1R (parathyroid hormone 1 receptor)
- NOVA1 (NOVA alternative splicing regulator 1)
- NES (nestin)
- PTGER1 (prostaglandin E receptor 1)
- MAP1B (microtubule associated protein 1B)
- SYP (synaptophysin)
- SOD2 (superoxide dismutase 2)
- BBC3 (BCL2 binding component 3)
- MAP2 (microtubule associated protein 2)
- MPO (myeloperoxidase)
- EDA (ectodysplasin A)
- GCSH (glycine cleavage system protein H)
- KAT7 (lysine acetyltransferase 7)
- CASP3 (caspase 3)
- GPX5 (glutathione peroxidase 5)
- GPX4 (glutathione peroxidase 4)
- GPX1 (glutathione peroxidase 1)
- FGF2 (fibroblast growth factor 2)
- GFAP (glial fibrillary acidic protein)
- ADORA1 (adenosine A1 receptor)
- SERPINC1 (serpin family C member 1)
- PIR (pirin)
- DNTT (DNA nucleotidylexotransferase)
- HNMT (histamine N-methyltransferase)
- RAN (RAN, member RAS oncogene family)
- IFITM3 (interferon induced transmembrane protein 3)
- SLC25A16 (solute carrier family 25 member 16)
- TSPO (translocator protein)
- CNTFR (ciliary neurotrophic factor receptor)
- MMP9 (matrix metallopeptidase 9)
- BAX (BCL2 associated X, apoptosis regulator)
- BLOC1S6 (biogenesis of lysosomal organelles complex 1 subunit 6)
- ADAMTS13 (ADAM metallopeptidase with thrombospondin type 1 motif 13)
- MMP2 (matrix metallopeptidase 2)
- CLDN5 (claudin 5)
- MRS2 (magnesium transporter MRS2)
- SIL1 (SIL1 nucleotide exchange factor)
- GADD45G (growth arrest and DNA damage inducible gamma)
- CD200R1 (CD200 receptor 1)
- GFRA1 (GDNF family receptor alpha 1)
- PTPN13 (protein tyrosine phosphatase non-receptor type 13)
- PICK1 (protein interacting with PRKCA 1)
- IGLV2-8 (immunoglobulin lambda variable 2-8)
- APBB1 (amyloid beta precursor protein binding family B member 1)
- JUN (Jun proto-oncogene, AP-1 transcription factor subunit)
- NEUROG2 (neurogenin 2)
- IL1B (interleukin 1 beta)
- ALB (albumin)
- DMRTA1 (DMRT like family A1)
- HNRNPA2B1 (heterogeneous nuclear ribonucleoprotein A2/B1)
- DAP (death associated protein)
- NAA50 (N-alpha-acetyltransferase 50, NatE catalytic subunit)
- NEFL (neurofilament light chain)
- F8 (coagulation factor VIII)
- FOS (Fos proto-oncogene, AP-1 transcription factor subunit)
- DAND5 (DAN domain BMP antagonist family member 5)
- GAN (gigaxonin)
- AIF1 (allograft inflammatory factor 1)
- NGB (neuroglobin)
- ANGPT1 (angiopoietin 1)
- GSR (glutathione-disulfide reductase)
- PER2 (period circadian regulator 2)
- PLG (plasminogen)
- PAX2 (paired box 2)
- EPHB2 (EPH receptor B2)
- F5 (coagulation factor V)
- VIPR1 (vasoactive intestinal peptide receptor 1)
- CAT (catalase)
- NOS3 (nitric oxide synthase 3)
- CREB1 (cAMP responsive element binding protein 1)
